# hydrocarbons

Organism: Homo sapiens
Source: Harmonizome dataset GeneRIF Biological Term Annotations
Set type: biological term
Association: gene-biological term associations from literature-supported statements describing functions of genes
Measurement: association by literature curation

Genes (13):
GSTT1, GSTP1, AHR, CYP1A1, XPA, GSTM1, NR1I2, ABCB6, KRAS, XPC, HSPBP1, UGT2A1, TP53
